# Schwartz-Lelek Syndrome

Organism: Rattus norvegicus
Source: Rat Genome Database disease ontology annotations
Evidence codes: ISO sequence orthology

Genes annotated directly (1):
- Gja1 (gap junction protein, alpha 1): ISO PMID:23951358

Identifier: DOID:9007292
Synonyms: craniometadiaphyseal dysplasia; craniometadiaphyseal dysplasia, wormian bone type; genetic craniotubular bone dysplasias and hyperostoses
Parent terms: is a craniometaphyseal dysplasia; is a hyperostosis; is a syndrome; is a Hypertelorism
